Organism: Mus musculus
Source: Enrichr library ChEA 2022
Set type: target genes near binding peaks of a transcription factor in ChIP experiments
Resource: https://maayanlab.cloud/chea3/

Genes (874):
Abca4, Abcb10, Abcc3, Abcg2, Ablim1, Abt1, Acbd6, Acin1, Acot11, Acsf3, Actg1, Actn1, Adam19, Adamts4, Adck1, Adcy1, Adcy9, Add3, Adm, Adora3, Adra2a, Adra2c, Adrb2, Aff4, Aftph,
Agpat5, Agrn, Ahctf1, Ahcyl2, Ajap1, Akap10, Akap3, Akap5, Akap6, Alas2, Aldh3a2, Alkbh4, Allc, Alox5ap, Anapc1, Anapc16, Angpt4, Ank1, Ankk1, Ankle1, Ankrd1, Ankrd63, Anks1b, Ano1, Ano9,
Dao, Ap1m1, Ap5s1, Ap5z1, Appl2, Aqp8, Arap3, Por, Arfrp1, Arhgap17, Arhgap10, Arhgap25, Arhgap31, Arhgef10l, Arhgef12, Arhgef28, Arid1a, Arl5a, Arpc3, Art4, Arv1, Asap1, Asap3, Asb6, Asic4,
Asmt, Atad5, Atf6, Atp1a1, Atp2a3, Atp2b4, Atp6v1c2, Atp8a1, Atp8b4, Atxn2, Avp, Axin2, Azin1, B3gnt2, B4galt5, Banp, Barhl1, Bbc3, Bcas1, Bcas2, Bcl11b, Best1, Bhlhe41, Birc5, Bmp10,
Bmpr1a, Bnip3l, Bola3, Brf2, Btbd10, Bysl, Cables2, Caprin1, Casp12, Ccdc12, Ccdc121, Ccdc24, Ccdc6, Ccdc62, Ccdc82, Ccdc85c, Ccl17, Ccnd3, Ccng2, Ccnjl, Ccnt2, Ccsap, Cd151, Cd2, Cd46,
Cd81, Cdan1, Cdc42bpg, Cdc42ep1, Cdc7, Cdca7, Cdhr2, Cdkl4, Cenpo, Cep68, Cfdp1, Chdh, Chgb, Chit1, Chpf2, Chrdl1, Chrne, Chst12, Chst2, Chst5, Cited2, Cited4, Clcn3, Cldn11, Cldn20,
Cldn23, Clic3, Clic4, Clk3, Cmas, Cnnm2, Ccr4, Cnot6, Cntnap1, Copz1, Coro1c, Cox4i2, Cox5a, Cox7a1, Cpeb4, Cpne6, Cradd, Crb2, Crem, Crocc, Cryaa, Cryzl1, Csf1r, Ctcf, Ctnna3, Ctsz,
Cttn, Cyp7a1, Cysltr2, Dab2ip, Dapk2, Dapp1, Dcdc2c, Dchs1, Dcun1d1, Degs1, Desi1, Dgkd, Dgkz, Cit, Dhx40, Dlg1, Dlgap1, Dlx1, Dmrtb1, Dnaaf19, Dnajb8, Dok4, Dph3, Dppa4, Dpy19l3,
Dusp18, Dytn, Eaf1, Ebf1, Ebf2, Edf1, Efcab3, Efhd2, Egln3, Eif1b, Eif3h, Elf2, Ell2, Elp6, Eml4, En1, En2, Enpp2, Epor, Eral1, Etv3, Evi5, Exoc6, Ext2, Extl3,
F2r, Fads2, Fah, Fam110c, Fam163a, Fam171a2, Fam221a, Fancd2os, Faxc, Fbxo11, Fbxo2, Fbxo5, Fcamr, Fcho2, Fdps, Fech, Fer, Fermt3, Fgf20, Fgf3, Fig4, Fignl1, Filip1l, Fkbp10, Flt1,
Foxo3, Foxred2, Fpgs, Fryl, Fscn1, Fscn3, Rufy3, Fzd10, Fzd4, Fzr1, Gab1, Gadd45a, Gadd45g, Galnt10, Gatad2a, Gcdh, Gch1, Gclc, Gcnt1, Gcsh, Gdpd1, Gfap, Gfra4, Ggt6, Gin1,
Gjb1, Glrx5, Gmip, Gna15, Gnaq, Gnb1l, Gnb5, Gne, Gnl2, Gorasp2, Gosr1, Gp9, Gpbp1, Gpr132, Gpr135, Gpr151, Gpr68, Gpr84, Gpx3, Gse1, Gsn, Gsta1, Gsta4, Gtf3c5, Gypa,
Gypc, Hace1, Hcn2, Ppox, Hdhd3, Hectd1, Hectd2, Herc1, Hes1, Hexb, Hhex, Hhipl1, Hic1, Hk1, Hlx, Hmgb2, Hnrnpf, Hnrnpm, Homer3, Hps3, Hpx, Hrc, Hs3st3a1, Hscb, Hsd17b12,
Hspa5, Ier5, Ifitm5, Ifnar1, Ifnar2, Ifngr2, Ifrd2, Ift20, Ikzf1, Il17b, Il18bp, Inpp4a, Inpp5d, Ints2, Iqck, Irf2bpl, Irs2, Isca1, Isca2, Isl1, Isyna1, Itga2b, Itsn1, Itsn2, Kcnc4,
Kcnq1, Kctd10, Kctd15, Kctd5, Rbp2, Kdm5b, Kif14, Kif21b, Klf17, Mafa, Kncn, Krtap5-4, Kti12, Lama3, Laptm5, Larp1, Lars2, Lat, Lbx2, Lctl, Ldlrap1, Lgalsl, Lgr5, Lhx3, Limd2,
Lipc, Lmod3, Lonp2, Lpin2, Lrig2, Lrpprc, Lrrc70, Lrrn2, Luc7l, Ly75, Lypd8, Lypla2, Lyrm9, Lyst, Mafk, Man1c1, Map1lc3b, Map2k3, Map2k5, Map4k4, Mapk4, Mapkapk2, Mapt, Matn1, Mcat,
Mcfd2, Mcm3, Mcph1, Mdga1, Mex3d, Mfsd2b, Mgll, Mgme1, Mgst3, Micall2, Mims2, Mink1, Mki67, Mknk2, Mllt1, Mlst8, Mmd, Mmp21, Morn1, Mpg, Mpped2, Mrm1, Mrpl1, Mrpl37, Mrps18c,
Mrps23, Msl2, Mtap, Mtf1, Mtmr3, Muc4, Mvb12b, Myb, Myh3, Myl6b, Mylip, Mylk3, Myo10, Myo15b, Myo16, Myo3b, Myo7a, Naglu, Ncoa4, Ncor2, Ndfip1, Ndst1, Ndst2, Neb, Nefm,
Nek11, Neo1, Nfatc1, Nrf1, Nfe2l2, Nfix, Ninl, Nkain4, Nkx2-3, Nkx6-3, Nlgn3, Nlk, Nlrc5, Nnt, Nos2, Npc1l1, Npl, Npm2, Nrarp, Nrtn, Nsmaf, Nudt9, Numbl, Nup62, Nyx,
Obscn, Ociad1, Odc1, Oit3, Onecut3, Opn4, Otor, Otx2, P2rx1, P2rx7, Pabpc1, Pabpn1l, Pacsin2, Padi3, Panx1, Paqr3, Parvb, Pcmt1, Pcp4, Pcsk5, Pcyt1a, Pdcd5, Pdia4, Pdp1, Pdzk1ip1,
Pdzrn4, Pebp1, Pepd, Pex12, Pgk1, Pglyrp3, Pgm5, Phf12, Phf21a, Phlda1, Pigk, Pigl, Pigq, Pigv, Pih1d1, Pik3cb, Pik3ip1, Pik3r2, Pim1, Pitpnm2, Pkp1, Plagl2, Plcg2, Plek, Plekha1,
Plekhg3, Plscr3, Plvap, Plxna1, Plxnd1, Pnpla1, Pnpo, Podxl, Pofut2, Pofut4, Polr2e, Polr2k, Polr3e, Polrmt, Popdc2, Pou2f3, Ppif, Ppp1r15a, Ppp1r15b, Ppp2r1b, Ppp6r2, Prcc, Prcp, Prdm11, Prdm14,
Mbp, Prg2, Prg4, Prkab1, Prkar2b, Pkd1, Proz, Prpf18, Prpf8, Prph2, Prrc2b, Psat1, Psd2, Psmd13, Pspn, Ptdss2, Ptges3, Ptpn1, Ptpn12, Ptpre, Pttg1ip, Pvr, Pxn, R3hdm4, Rab22a, Rab30,
Rab3gap2, Rab42, Rab44, Rab4a, Rabgef1, Racgap1, Rad52, Rai1, Rala, Ralb, Rasgef1c, Rassf3, Rbbp6, Rbck1, Rbm19, Rbm26, Rbm38, Rbm4b, Rbpms, Rcn1, Rcl1, Rcvrn, Reep1, Reg4, Reln,
Rffl, Rfx3, Rgs10, Rgs12, Rheb, Rhebl1, Rhob, Rhpn1, Ric3, Ripk2, Ripply2, Rlbp1, Rmdn3, Rmnd5b, Rnaseh2a, Rnd2, Rnf216, Rnf44, Rpl10a, Rpl12, Rpl32, Rpl41, Rplp1, Rprd1b, Rps15a,
Rps8, Rpsa, Rpusd4, Runx1, Runx1t1, Runx3, Rxra, Ryr3, S1pr5, Sack1d, Samd14, Samhd1, Sap30l, Sardh, Saxo6, Scaf8, Scn5a, Sdc3, Sec22b, Sec23ip, Sec62, Secisbp2l, Sema4c, Senp1, Sla,
Septin11, Septin7, Serinc5, Serp2, Sertad2, Wbp4, Sf3a2, Sft2d1, Sgce, Sgcg, Sgms1, Sgsm3, Shank2, Sipa1l1, Skap1, Slc10a3, Slc14a1, Slc14a2, Slc16a10, Slc18a1, Slc1a2, Slc22a1, Slc25a15, Slc26a6, Slc2a9,
Slc30a1, Slc35b1, Slc38a10, Slc44a2, Slc45a4, Slc46a2, Slc4a1, Slc4a11, Slc6a3, Slc7a7, Lat2, Slc9a3, Slit1, Smad6, Smdt1, Smg9, Smim1, Smim11, Smim18, Smndc1, Smo, Smox, Smr3a, Smtnl1, Smu1, Snca,
Snx29, Snx32, Sobp, Sox6, Spatc1, Spc24, Spdef, Sphk1, Spns2, Sprr2d, Spta1, Sptb, Src, Srm, Ssbp3, Sstr3, St3gal2, St3gal5, Stat5a, Steap3, Stim1, Stk24, Stk40, Stmn1, Stom,
Ston2, Stx16, Sucla2, Sulf1, Sulf2, Susd1, Svil, Syce1l, Sycp1, Syf2, Syk, Synj2, Syt6, Szrd1, Taco1, Taf1d, Tango6, Taok3, Tbc1d1, Tbc1d7, Tbc1d8, Tbx19, Tbx20, Tbx5, Tcf25,
Tecta, Tesc, Tet3, Tfrc, Tg, Tgfb3, Tgm2, Thbs1, Thbs4, Thnsl1, Tiam1, Timm13, Tmcc2, Tmcc3, Tmem101, Tmem115, Tmem131, Tmem132b, Tmem14c, Tmem179, Tmem191, Tmem247, Tmem255b, Tmem26, Tmem51,
Tmod1, Tmod3, Tmpo, Tmprss13, Tmx3, Tmx4, Tnfaip2, Tnfaip8, Tnfrsf1b, Tnik, Tnrc6b, Tom1l1, Tomm7, Topaz1, Lcp1, Tpcn1, Tpra1, Trafd1, Trappc9, Treml2, Trim15, Trim71, Trim8, Trpm1, Trub1,
Tspan18, Tspan5, Tspyl2, Ttc32, Ttc39a, Ttc4, Ttll8, Tubb1, Tubb3, Txndc11, Txndc5, U2surp, Uaca, Uba7, Ube2f, Ube2h, Ube2ql1, Ubp1, Ubtf, Ucn2, Ucp1, Uevld, Ufsp1, Umps, Unc13d,
Upf3a, Uqcr11, Usp39, Usp40, Usp46, Uspl1, Utp6, Vamp5, Vangl1, Vcl, Veph1, Vezf1, Vsig8, Vstm4, Was, Wasf1, Wasf2, Wdfy3, Wdr18, Wdr7, Wdr76, Whamm, Wnt11, Wnt4, Wscd1,
Wwtr1, Xab2, Ypel4, Ywhah, Zbtb16, Zbtb7b, Zbtb8a, Zc3h12d, Zc3hav1l, Zcchc24, Zcchc8, Zdhhc12, Zdhhc14, Zdhhc24, Zdhhc7, Zfp36l1, Zfpm1, Zmiz1, Zmynd8, Znhit2, Zswim6

Gene set: GATA1 30185409 ChIP-Seq HPC Mouse BoneMarrow Leukemia
Study: PMID:30185409
